Organism: Saccharomyces cerevisiae
Source: YeastEnrichr library GO Biological Process 2018
Set type: genes annotated to a Gene Ontology biological process

Genes (68):
SML1, SPT10, SIT4, BDF1, RCK1, SGS1, MHF1, IES4, RAD24, HUG1, TTI2, RFC4, RMI1, RFC2, TOR1, MUS81, RFC5, CHK1, SRS2, UMP1, TOF1, CKB2, SMC6, PCD1, RFC1,
PDS1, RFC3, MMS2, PDS5, UNG1, MHF2, TOR2, SEN1, BMH2, YNG2, HPR1, CDC1, DOT1, TSA1, HTL1, MCM2, TEL1, UBA1, ECO1, MCD1, SFH1, MIG3, CKA2, IXR1, PLM2,
MKT1, ESA1, RAD28, SMC5, WTM2, GCN2, DDR2, YIM1, TFB3, BMH1, CKA1, CTF4, PSY2, KRE29, LCD1, RAD53, TFB1, CKB1

Gene list: TPP1
